# Duane retraction syndrome 2

Organism: Saccharomyces cerevisiae S288C
Source: Alliance of Genome Resources disease annotations
Evidence codes: IEA electronic annotation

A Duane retraction syndrome that has material basis in heterozygous mutation in the CHN1 gene on chromosome 2q31.

Associated genes (1):
- BEM2 (GTPase-activating protein BEM2): implicated via orthology, IEA based on CHN1 (Hsa)

Identifier: DOID:0061028
Synonyms: CHN1-RELATED CONDITION; Duane retraction syndrome type 2; Duane syndrome type 2; DURS2
Parent terms: is a autosomal dominant disease; is a Duane retraction syndrome
